Organism: Homo sapiens
Source: Gene Ontology annotations
Aspect: biological process
Evidence codes: IDA direct assay; IEA electronic annotation; IMP mutant phenotype; ISS sequence or structural similarity

Genes annotated directly (5):
- HSPA9 (heat shock protein family A (Hsp70) member 9): involved in, IEA
- N4BP2L2 (NEDD4 binding protein 2 like 2): involved in, IMP PMID:19506020
- NFE2L2 (NFE2 like bZIP transcription factor 2): involved in, IEA
- TCF15 (transcription factor 15): involved in, ISS; IEA
- TMSB4X (thymosin beta 4 X-linked): involved in, IDA PMID:7694679

GO term: negative regulation of hematopoietic stem cell differentiation
Any process that stops, prevents or reduces the frequency, rate or extent of hematopoietic stem cell differentiation.
Identifier: GO:1902037
Synonyms: down regulation of haematopoietic stem cell differentiation; down regulation of haemopoietic stem cell differentiation; down regulation of hematopoietic stem cell differentiation; down regulation of hemopoietic stem cell differentiation; down-regulation of haematopoietic stem cell differentiation; down-regulation of haemopoietic stem cell differentiation
Parent terms: is a negative regulation of hematopoietic progenitor cell differentiation; is a regulation of hematopoietic stem cell differentiation; is a negative regulation of stem cell differentiation
Regulates: negatively regulates hematopoietic stem cell differentiation
